GO term: microtubule associated complex
Species: Homo sapiens
Database: Gene Ontology annotations
Description: Any multimeric complex connected to a microtubule.
Identifier: GO:0005875
Parent terms: is a protein-containing complex; part of microtubule cytoskeleton
Child terms with annotated genes: dynactin complex (8); kinesin complex (48); katanin complex (4); dynein complex (51); chromosome passenger complex (6); HAUS complex (8)
Aspect: cellular component
Evidence codes: IBA biological aspect of ancestor; IDA direct assay; IEA electronic annotation; IMP mutant phenotype; ISS sequence or structural similarity; NAS non-traceable author statement; TAS traceable author statement

Genes annotated directly (38):
- ACTR1A (actin related protein 1A): part of, TAS PMID:7696711
- APPBP2 (amyloid beta precursor protein binding protein 2): part of, TAS PMID:9843960
- CLASP1 (cytoplasmic linker associated protein 1): part of, NAS PMID:28491287
- CLASP2 (cytoplasmic linker associated protein 2): part of, NAS PMID:28491287
- CLIP2 (CAP-Gly domain containing linker protein 2): part of, TAS PMID:9799601
- DCTN1 (dynactin subunit 1): part of, IMP PMID:16505168; IBA
- DCX (doublecortin): part of, TAS PMID:11001923
- EML1 (EMAP like 1): part of, TAS PMID:9226380; IEA
- EML2 (EMAP like 2): part of, TAS PMID:10521658; IEA
- ERC1 (ELKS/RAB6-interacting/CAST family member 1): part of, NAS PMID:28491287
- FNTA (farnesyltransferase, CAAX box, subunit alpha): part of, IDA PMID:19228685
- FNTB (farnesyltransferase, CAAX box, subunit beta): part of, IDA PMID:19228685
- HDAC6 (histone deacetylase 6): part of, IDA PMID:19228685
- KANK1 (KN motif and ankyrin repeat domains 1): part of, NAS PMID:28491287
- KANK2 (KN motif and ankyrin repeat domains 2): part of, NAS PMID:28491287
- KIF21A (kinesin family member 21A): part of, NAS PMID:28491287
- KIF4A (kinesin family member 4A): part of, IBA
- KIF4B (kinesin family member 4B): part of, IBA
- MAP1A (microtubule associated protein 1A): part of, TAS PMID:8812494; IBA
- MAP1B (microtubule associated protein 1B): part of, TAS PMID:1881920; IBA; IEA
- MAP1S (microtubule associated protein 1S): part of, IBA
- MAP2 (microtubule associated protein 2): part of, TAS PMID:9588626
- MAP4 (microtubule associated protein 4): part of, TAS PMID:1905296
- MAP7 (microtubule associated protein 7): part of, TAS PMID:8408219
- MEFV (MEFV innate immunity regulator, pyrin): part of, IDA PMID:11468188
- MID1 (midline 1): part of, TAS PMID:10077590
- PAFAH1B1 (platelet activating factor acetylhydrolase 1b regulatory subunit 1): part of, IDA PMID:11889140; IBA; IEA
- PEA15 (proliferation and apoptosis adaptor protein 15): part of, NAS PMID:8662970
- PHLDB2 (pleckstrin homology like domain family B member 2): part of, NAS PMID:28491287
- PPFIA1 (PPFI scaffold protein A1): part of, NAS PMID:28491287
- PPFIBP1 (PPFIB scaffold protein 1): part of, NAS PMID:28491287
- PXN (paxillin): part of, TAS PMID:10840040
- RABGAP1 (RAB GTPase activating protein 1): part of, TAS PMID:10202141
- RANBP9 (RAN binding protein 9): part of, TAS PMID:9817760
- RP1 (RP1 axonemal microtubule associated): part of, ISS; IEA
- SHTN1 (shootin 1): part of, ISS; IEA
- STAU1 (staufen double-stranded RNA binding protein 1): part of, TAS PMID:10022909
- TTBK1 (tau tubulin kinase 1): part of, IDA (part of cerebral cortex neuron) PMID:16923168

Genes annotated directly: part of, IEA (8):
LRP8, DYNLL2, DYNLL1, TRIM54, SPTBN5, NDEL1, GABARAP, DCTN3

Further genes annotated to more specific terms (116):
ACTR10 ACTR1B AURKA AURKB AURKC BIRC5 BORCS5 CDCA8 CFAP70 DCTN2 DCTN4 DCTN5 DCTN6 DISC1 DNAAF19 DNAH1 DNAH10 DNAH11 DNAH12 DNAH14 DNAH17 DNAH2 DNAH3 DNAH5 DNAH6
DNAH7 DNAH8 DNAH9 DNAI1 DNAI2 DNAI3 DNAI4 DNAI7 DNAL1 DNAL4 DNHD1 DRC1 DRC2 DYNC1H1 DYNC1I1 DYNC1I2 DYNC1LI1 DYNC1LI2 DYNC2H1 DYNC2I1 DYNC2I2 DYNC2LI1 DYNLRB1 DYNLRB2 DYNLT1
DYNLT2 DYNLT2B DYNLT3 DYNLT4 DYNLT5 HAUS1 HAUS2 HAUS3 HAUS4 HAUS5 HAUS6 HAUS7 HAUS8 INCENP KATNA1 KATNAL1 KATNB1 KATNBL1 KIF11 KIF12 KIF13A KIF13B KIF14 KIF15 KIF16B
KIF17 KIF18A KIF18B KIF19 KIF1A KIF1B KIF1C KIF20A KIF20B KIF21B KIF22 KIF23 KIF25 KIF27 KIF28P KIF2A KIF2B KIF2C KIF3A KIF3B KIF3C KIF5A KIF5B KIF5C KIF6
KIF7 KIF9 KIFAP3 KIFC1 KIFC2 KIFC3 KLC1 KLC2 KLC3 KLC4 NDE1 NME8 NUDCD3 ODAD1 SNX4 TPR
